Organism: Homo sapiens
Source: DisGeNET, all sources
Class: Neoplastic Process

Score 0.3 or more (1):
BARD1

Score 0.1 to 0.3 (1):
HNF1B

Score below 0.1, mostly text-mined (28):
- TP53 (tumor protein p53)
- MET (MET proto-oncogene, receptor tyrosine kinase)
- PIK3CA (phosphatidylinositol-4,5-bisphosphate 3-kinase catalytic subunit alpha)
- SFRP5 (secreted frizzled related protein 5)
- ARID1A (AT-rich interaction domain 1A)
- AFP (alpha fetoprotein)
- AKT1 (AKT serine/threonine kinase 1)
- ANXA4 (annexin A4)
- CDKN2A (cyclin dependent kinase inhibitor 2A)
- CDKN2B (cyclin dependent kinase inhibitor 2B)
- ESR1 (estrogen receptor 1)
- ESR2 (estrogen receptor 2)
- MTOR (mechanistic target of rapamycin kinase)
- HOXA10 (homeobox A10)
- IGFBP1 (insulin like growth factor binding protein 1)
- IL6 (interleukin 6)
- IL6ST (interleukin 6 cytokine family signal transducer)
- NME1 (NME/NM23 nucleoside diphosphate kinase 1)
- NTRK2 (neurotrophic receptor tyrosine kinase 2)
- PTHLH (parathyroid hormone like hormone)
- PTK2 (protein tyrosine kinase 2)
- SFRP1 (secreted frizzled related protein 1)
- STAT3 (signal transducer and activator of transcription 3)
- NEU3 (neuraminidase 3)
- WT1-AS (WT1 antisense RNA)
- OTUD4 (OTU deubiquitinase 4)
- SESN2 (sestrin 2)
- SCGB3A1 (secretoglobin family 3A member 1)

Disease: Clear cell adenocarcinoma of ovary
UMLS: C1518693
